Organism: Homo sapiens
Source: Harmonizome dataset HMDB Metabolites of Enzymes
Set type: metabolite
Association: protein-metabolite associations by manual literature curation
Measurement: association by literature curation

Genes (34):
APOA1 APOA4 APOA5 APOB APOC3 APOE CD36 CEL CES1 CETP CPT1A CPT1B CPT2 DGAT1 DGAT2 LIPA LIPC LIPE LIPF LIPG LPL MGLL MOGAT1 MOGAT2 MOGAT3
MTTP P4HB PLB1 PNLIP PNLIPRP1 PNLIPRP2 PNPLA3 PNPLA4 SLC27A1

Gene set: TG(18:3(9Z,12Z,15Z)/22:5(7Z,10Z,13Z,16Z,19Z)/o-18:0)
Link: http://www.hmdb.ca/metabolites/HMDB55343
